Disease: Boucher-Neuhauser syndrome
Species: Mus musculus
Database: Alliance of Genome Resources disease annotations
Description: A syndrome characterized by spinocerebellar ataxia, hypogonadotropic hypogonadism, and chorioretinal dystrophy that has material basis in homozygous or compound heterozygous mutation in PNPLA6 on 19p13.2.
Identifier: DOID:0111265
Synonyms: ataxia-hypogonadism-choroidal dystrophy syndrome; BNHS; chorioretinal dystrophy, spinocerebellar ataxia, and hypogonadotropic hypogonadism
Parent terms: is a autosomal recessive disease; is a hypogonadism; is a syndrome; is a fundus dystrophy; is a Spinocerebellar Ataxias
Evidence codes: IEA electronic annotation

Associated genes (2):
- Pnpla6 (patatin-like phospholipase domain containing 6): implicated via orthology, IEA based on PNPLA6 (Hsa), sws (Dme)
- Pnpla7 (patatin-like phospholipase domain containing 7): implicated via orthology, IEA based on sws (Dme)
